GO term: post-translational protein targeting to endoplasmic reticulum membrane
Species: Canis lupus familiaris
Database: Gene Ontology annotations
Description: The targeting of proteins to a membrane that occurs after their translation. Some secretory proteins exhibit posttranslational transport into the endoplasmic reticulum (ER) lumen: they are synthesized in their entirety on free cytosolic ribosomes and then released into the cytosol, where they are bound by chaperones which keep them in an unfolded state, and subsequently are translocated across the ER membrane.
Identifier: GO:0006620
Synonyms: posttranslational endoplasmic reticulum membrane targeting; posttranslational endoplasmic reticulum protein-membrane targeting; posttranslational protein endoplasmic reticulum membrane targeting; posttranslational protein targeting to endoplasmic reticulum membrane; posttranslational protein targeting to ER membrane; SRP-independent endoplasmic reticulum protein-membrane targeting
Parent terms: is a protein targeting to membrane; is a protein targeting to ER
Child terms with annotated genes: post-translational protein targeting to membrane, translocation (9)
Aspect: biological process
Evidence codes: IBA biological aspect of ancestor; IEA electronic annotation

Genes annotated directly (3):
- SGTA (small glutamine rich tetratricopeptide repeat co-chaperone alpha): involved in, IBA; IEA
- SEC63 (SEC63 homolog, protein translocation regulator): involved in, IBA; IEA
- UBL4A (ubiquitin like 4A): involved in, IEA; IBA

Genes annotated directly: involved in, IEA (4):
- BAG6 (BAG cochaperone 6)
- SGTB (small glutamine rich tetratricopeptide repeat co-chaperone beta)
- GET4 (guided entry of tail-anchored proteins factor 4)
- CHMP4A (charged multivesicular body protein 4A)

Further genes annotated to more specific terms (8):
- A0A8I3QGS6
- HSPA5 (heat shock protein family A (Hsp70) member 5)
- LOC119881676 (protein transport protein Sec61 subunit gamma-like)
- SEC61A1 (SEC61 translocon subunit alpha 1)
- SEC61A2 (SEC61 translocon subunit alpha 2)
- SEC61B (SEC61 translocon subunit beta)
- SEC61G (SEC61 translocon subunit gamma)
- SEC62 (SEC62 homolog, preprotein translocation factor)
